Structure: ABaraaap
Species: Caenorhabditis elegans
Database: WormBase anatomy annotations
Description: embryonic cell
Identifier: WBbt:0005861
Parent terms: is a embryonic cell

Genes expressed here (7):
- egl-18 (Putative transcription factor egl-18): WBPaper00004833
- elt-6 (Transcription factor elt-6): WBPaper00004833
- hcp-3 (Histone H3-like centromeric protein hcp-3): uncertain, WBPaper00005281
- hlh-2 (Helix-loop-helix protein hlh-2): WBPaper00002826
- pes-1 (Forkhead box protein pes-1): WBPaper00040986; WBPaper00001926
- pha-4 (Defective pharyngeal development protein 4): WBPaper00040986; WBPaper00003134
- ref-1 (Regulator of fusion ref-1): WBPaper00027000

Genes expressed here: WBPaper00040986 (28):
lin-13, aptf-4, nhr-2, B0310.2, F16B12.6, swsn-7, sdz-38, tbx-37, moe-3, T22C8.3, gadr-1, tbx-38, eor-1, sma-9, die-1, glp-1, hsp-3, egl-27, fkh-4, dpl-1, hmg-1.2, cnd-1, mep-1, ZK185.1, nfyb-1,
attf-2, lsy-27, mml-1
